Organism: Homo sapiens
Source: Enrichr library PFOCR Pathways 2023
Set type: genes read from a pathway figure of a published paper
Resource: https://pfocr.wikipathways.org/

Genes (9):
CD28, CTLA4, FOXO1, FOXP3, ICOS, IL10, IL21, PTEN, STAT3

Gene list: PMC6901970 F1
Study: PMC6901970
